atypical choroid plexus papilloma
Homo sapiens, Harmonizome dataset DISEASES Text-mining Gene-Disease Association Evidence Scores

Set type: disease
Association: gene-disease associations from automated text-mining of biomedical literature
Measurement: association by text-mining

Genes (8):
TWIST1, APP, NOTCH3, NKX2-1, NOTCH4, KRT5, KRT20, KRT7
